clathrin coat
Homo sapiens, Gene Ontology annotations

A membrane coat found on coated pits and some coated vesicles; consists of polymerized clathrin triskelions, each comprising three clathrin heavy chains and three clathrin light chains, linked to the membrane via one of the AP adaptor complexes.

Identifier: GO:0030118
Synonyms: clathrin cage
Parent terms: is a membrane coat
Child terms with annotated genes: clathrin vesicle coat (36); clathrin adaptor complex (28); clathrin coat of coated pit (18); clathrin complex (8)
Aspect: cellular component
Evidence codes: IDA direct assay; IEA electronic annotation; IMP mutant phenotype; ISS sequence or structural similarity; NAS non-traceable author statement

Genes annotated directly (6):
- AP2B1 (adaptor related protein complex 2 subunit beta 1): part of, IEA
- KCNQ5 (potassium voltage-gated channel subfamily Q member 5): part of, IDA PMID:24855057
- CLTB (clathrin light chain B): part of, NAS PMID:3267234; ISS; IEA
- IGF2R (insulin like growth factor 2 receptor): part of, IEA
- CLTC (clathrin heavy chain): part of, IMP PMID:11756460; NAS PMID:1765375
- CLTA (clathrin light chain A): part of, IMP PMID:11756460; NAS PMID:3267234; IEA

Further genes annotated to more specific terms (45):
BTBD8, AP4M1, VPS41, SGIP1, NECAP1, STON2, AP3B1, TBC1D5, AP1B1, AP1M2, CLBA1, AP2S1, SCN10A, CLINT1, EPN3, AP4B1, CLTCL1, AP1S3, AP2A2, PICALM, AP3M2, STON1, AP2A1, SLC18A3, AP1G1,
AP1S2, BAIAP2L2, NCALD, EPS15L1, NECAP2, SCLT1, ENTHD1, MYCBPAP, AP2M1, AFTPH, AP3M1, EPS15, SYNJ1, EPN1, EPN2, AP1G2, AP1M1, SYNRG, VPS33A, AP1S1
